Set: PC(dm16:0/dm18:1(9Z))
Species: Homo sapiens
Database: Harmonizome dataset HMDB Metabolites of Enzymes
Link: http://www.hmdb.ca/metabolites/HMDB11235
Set type: metabolite
Association: protein-metabolite associations by manual literature curation
Measurement: association by literature curation

Genes (44):
- PLSCR3 (phospholipid scramblase 3)
- ATP9A (ATPase phospholipid transporting 9A)
- SGMS1 (sphingomyelin synthase 1)
- PLA2G5 (phospholipase A2 group V)
- ATP10B (ATPase phospholipid transporting 10B (putative))
- PLD3 (phospholipase D family member 3)
- ATP8B3 (ATPase phospholipid transporting 8B3)
- PLA2G1B (phospholipase A2 group IB)
- ATP11C (ATPase phospholipid transporting 11C (ATP11C blood group))
- SGMS2 (sphingomyelin synthase 2)
- CEPT1 (choline/ethanolamine phosphotransferase 1)
- ATP8B4 (ATPase phospholipid transporting 8B4 (putative))
- PLD1 (phospholipase D1)
- PLA2G12A (phospholipase A2 group XIIA)
- PLA2G2E (phospholipase A2 group IIE)
- PLSCR2 (phospholipid scramblase 2)
- PLA2G2A (phospholipase A2 group IIA)
- ATP10D (ATPase phospholipid transporting 10D (putative))
- LPCAT3 (lysophosphatidylcholine acyltransferase 3)
- PCTP (phosphatidylcholine transfer protein)
- ATP11A (ATPase phospholipid transporting 11A)
- LPCAT2 (lysophosphatidylcholine acyltransferase 2)
- PLTP (phospholipid transfer protein)
- PLA2G2F (phospholipase A2 group IIF)
- LCAT (lecithin-cholesterol acyltransferase)
- PLA2G10 (phospholipase A2 group X)
- PLSCR5 (phospholipid scramblase family member 5)
- CHPT1 (choline phosphotransferase 1)
- PLSCR4 (phospholipid scramblase 4)
- PLD4 (phospholipase D family member 4)
- LRAT (lecithin retinol acyltransferase)
- PLA2G4A (phospholipase A2 group IVA)
- ATP11B (ATPase phospholipid transporting 11B (putative))
- ATP8B2 (ATPase phospholipid transporting 8B2)
- PLSCR1 (phospholipid scramblase 1)
- ATP8B1 (ATPase phospholipid transporting 8B1)
- LPCAT1 (lysophosphatidylcholine acyltransferase 1)
- PLA2G3 (phospholipase A2 group III)
- ATP8A2 (ATPase phospholipid transporting 8A2)
- ATP8A1 (ATPase phospholipid transporting 8A1)
- PLA2G2D (phospholipase A2 group IID)
- PLD2 (phospholipase D2)
- ATP10A (ATPase phospholipid transporting 10A (putative))
- PLA2G2C (phospholipase A2 group IIC)
